Relations of Homo sapiens LRRC49 in MSigDB transcription factor motif sets, through Pathway Commons

LRRC49 has its expression controlled by ELK1; ETS1; GABPB1; LEF1; PTF1A; RFX1.